# PMC8987207-DataSheet 1.xls-Fig 1G-Pre-TCR Specific DOWN

Organism: Homo sapiens
Source: Enrichr library Rummagene signatures
Set type: gene sets mined from supplementary tables of open-access papers
Resource: https://rummagene.com/

Labelled down (228):
BHLHE40 IRF7 PLXDC2 NDRG1 CISH FBP1 TMEM140 GBP2 DDIT4 CALCOCO1 NOTCH1 SP100 DLG4 CACNB1 ADGRD1 PRRT1 PAPSS2 FAM117A LYN MUC13 GM2A PPT1 SP140 REPIN1 GNG2
DNAI4 CDH1 GRN TLR6 NFATC2 RHBDF2 ABCG1 CAPN5 ID2 RIGI HSF2BP CD3D ALDOC ARID5A CBFA2T3 CLDND2 TBC1D8 CD53 ALOX5AP CBX4 BTG2 BAIAP3 TRAFD1 RTP4 KCNK5
NPC1 LXN DAPK1 NUDT16 SPIB EPSTI1 TMEM176A ARL5C BTG1 CCDC125 HINT3 CTLA4 XBP1 TPD52 ERN1 NFAM1 SOCS2 BMF DDX60 TOX3 TSPAN2 HDAC4 MAP1LC3B2 FNDC1 ANGPT1
FBXL12 SSTR2 CBLB DHX58 ITGB4 EMID1 NOTCH3 LPP IRF9 GAB1 ABI3 LDHAL6B TMEM38A BACH2 IFITM2 AQP11 PGPEP1L GBP3 IL10RA KDM5B EPHX3 SLC29A3 HMGCS2 BST1 RAG2
RAG1 SLC25A53 SMARCA4 ZCCHC24 CDH23 RGS18 ZFP36L1 IL2RA WDFY4 ERG PDK2 ZC3H12A SOCS3 ZEB2 CD79B LDLR RAB38 ADAMTSL2 CASP1 RPS6KL1 ZYX CLDN4 LDHAL6A PPP1R9B MYOF
ENPP5 MAP3K8 PLEKHA7 CDKN1A SYTL3 TBC1D9B IFITM3 PRRG4 BCL2L14 SSH3 CASTOR3P MYCN PLXDC1 RALGPS1 NPAS2 ADGRG1 ESR1 SFT2D2 CLCN2 SP140L AHR NFKBIE CAMKV NKG7 ZFP36L2
IKZF4 SLC66A3 STARD10 RAB44 GBP1 TGFBR3 PHOSPHO1 CPA3 PTCRA STAT4 CLEC2D IFIT1B DTX3 TMEM131 XAF1 JUN SPNS3 TAPBP ARMC7 TRIM46 RAPGEF3 MPZL2 TAMALIN IFI44 ARHGEF12
TAGAP YPEL2 GBP5 ANKS3 DYRK1B FADS3 ZBP1 DTX3L PLD3 ARHGEF10L RXFP1 KDM4B UNC93B1 SLC27A1 WDR13 EYA2 ACY3 QSOX1 SYTL1 ENG IFIH1 TMEM154 ENTPD1 FRMD4A SCIN
HES1 TMEM176B RAB6B TNFAIP3 GRINA DHRS3 TIFA PLD4 TCIRG1 MYL10 VWA5A EPCAM TSC22D1 SCN4B CASTOR2 MAP1LC3B IL34 TSHZ2 PARP14 PLIN3 DHCR7 SNX15 CD82 IFIT1 LRP1
CPNE2 BPIFC ABTB1

Study: PMC8987207
